melancholic depression
Danio rerio, Alliance of Genome Resources disease annotations

A major depressive disorder characterized by near-complete absence of pleasure.

Identifier: DOID:1595
Synonyms: clinical depression; endogenous depression; major depressive disorder with melancholic features; melancholia; melancholias
Parent terms: is a major depressive disorder
Child terms with annotated genes: postpartum depression (4)
Evidence codes: IEA electronic annotation

Associated genes (6):
- adcy7 (adenylate cyclase 7): implicated via orthology, IEA based on ADCY7 (Hsa)
- disc1 (DISC1 scaffold protein): implicated via orthology, IEA based on Disc1 (Mmu)
- hap1 (huntingtin associated protein 1): implicated via orthology, IEA based on Hap1 (Mmu)
- pcloa (piccolo presynaptic cytomatrix protein a): implicated via orthology, IEA based on Pclo (Mmu)
- pclob (piccolo presynaptic cytomatrix protein b): implicated via orthology, IEA based on Pclo (Mmu)
- tph2 (tryptophan hydroxylase 2 (tryptophan 5-monooxygenase)): implicated via orthology, IEA based on Tph2 (Mmu)

Further genes annotated to more specific terms (4):
- gabrd (gamma-aminobutyric acid type A receptor subunit delta)
- il10 (interleukin 10)
- tph1a (tryptophan hydroxylase 1 (tryptophan 5-monooxygenase) a)
- tph1b (tryptophan hydroxylase 1b)
